Organism: Rattus norvegicus
Source: Rat Genome Database disease ontology annotations
Evidence codes: ISO sequence orthology

Genes annotated directly (6):
- Apc (APC regulator of WNT signaling pathway): ISO from ClinVar PMID:25741868
- Arid1a (AT-rich interaction domain 1A): disease progression, ISO PMID:33387086
- Gata6 (GATA binding protein 6): sexual dimorphism, ISO PMID:33387086
- Kmt2c (lysine methyltransferase 2C): onset, ISO PMID:33387086
- Kras (KRAS proto-oncogene, GTPase): disease progression, ISO PMID:33387086
- Prex2 (phosphatidylinositol-3,4,5-trisphosphate-dependent Rac exchange factor 2): ISO PMID:33387086 | sexual dimorphism, ISO PMID:33387086

Disease: Klatskin's tumor
An intrahepatic cholangiocarcinoma arising near or at the confluence of the right and left hepatic ducts.
Identifier: DOID:4927
Synonyms: hilar cholangiocarcinoma; hilar cholangiocarcinomas; hilar cholangiocellular carcinoma; Klatskin's tumour; Klatskins tumor; Klatskin tumor
Parent terms: is a intrahepatic cholangiocarcinoma
